Organism: Homo sapiens
Source: Enrichr library Elsevier Pathway Collection
Set type: genes taking part in a curated pathway
Resource: http://www.transgene.ru/disease-pathways/

Genes (23):
HBEGF RASGRP1 NRG3 MAP2K2 BTC MAP2K1 SOS1 MAPK1 AREG GRB2 RAF1 EGFR VAV1 ITPR1 PLCG1 SMAD1 TGFA EGF EREG ITK RASGRF1 SHC1 NRG1

Gene set: EGFR -> SMAD1 Signaling
